# regulation of ovulation (GO:0060278)

Organism: Caenorhabditis elegans
Source: WormEnrichr library Coexpression Predicted GO Biological Process 2018
Set type: genes predicted for the term from their co-expression with genes already linked to it

Genes (200):
unc-73 let-805 tmc-1 grh-1 F35H10.10 eat-17 sup-37 eps-8 exc-5 kin-36 hlh-30 unc-13 unc-53 myo-3 zfp-1 kin-29 zoo-1 unc-49 sdha-1 ace-1 egl-8 aex-3 egl-44 unc-16 fkh-9
hif-1 blmp-1 unc-9 exc-7 acy-3 unc-82 lgc-39 kcc-2 tnt-4 dlg-1 unc-44 rei-2 kin-2 nhl-1 egl-10 ldb-1 tni-4 csnk-1 eff-1 unc-18 dyc-1 uig-1 unc-103 deb-1 acr-8
col-99 hlb-1 acn-1 mlk-1 pry-1 dlk-1 nhr-31 feh-1 snf-11 unc-36 dre-1 hda-4 mca-3 syg-1 gbb-1 dgk-1 dys-1 tub-2 gar-3 jmjd-3.1 dig-1 lat-2 tag-343 asd-2 apa-2
klc-2 unc-80 gap-2 gid-2 gap-1 madf-5 unc-52 madd-2 myo-1 zfh-2 rrc-1 dep-1 nkb-1 syg-2 egl-19 unc-112 vha-5 tsp-14 eat-6 ark-1 sad-1 atgp-1 unc-70 shn-1 sma-9
egl-13 tnt-3 unc-10 ajm-1 ptl-1 syd-1 spc-1 bug-1 mup-2 saeg-1 nhr-3 cfi-1 snf-12 vha-12 mbl-1 tax-6 tln-1 vab-10 egl-30 emb-9 unc-96 unc-89 kin-1 sup-12 unc-43
set-30 slt-1 let-2 Y67D8C.9 vab-19 mlc-1 gpb-1 sem-4 mvk-1 lev-11 alg-1 pkc-1 unc-15 dyn-1 ZC190.4 mrp-1 tpa-1 sca-1 jac-1 ceh-18 lin-59 ipp-5 F54D1.6 unc-54 unc-2
unc-51 acy-1 nkb-3 nep-2 unc-68 frm-3 mca-2 slo-1 eef-1A.2 plc-1 abts-3 B0198.3 lin-14 ptp-3 pat-12 tni-1 apl-1 ftt-2 F43B10.1 unc-7 twk-18 lrch-1 catp-1 unc-41 ddr-1
kin-20 plx-2 unc-83 soc-2 zag-1 che-3 pat-2 nlg-1 mig-6 jph-1 mig-10 ccb-1 fut-8 camt-1 cdk-14 gsa-1 twk-8 cpna-1 ccch-1 alp-1 par-1 let-756 cst-2 clip-1 egl-15
